microRNA: rno-miR-181d-5p
Species: Rattus norvegicus
Database: miRDB v6.0
Method: targets predicted by MirTarget, scored from 50 to 100; a score above 80 is most likely real

Predicted targets, score 80 to 90 (107):
Wwc2, Arl13b, Carm1, Tm9sf4, Tcerg1, Pbsn, Cnot6l, Cdc40, Heca, Schip1, Lsm14a, B4galt1, Lats1, Ccnj, Zfp280d, Cd226, Klhl29, Acta2, Tnf, Vrk3, Atp2b2, Bmp5, Klf15, Ppp1r2, Ubp1,
Hdip1, Lrrc32, Gpr22, Msantd3, Bcl2l11, Hsp90b1, Mfsd6, Samhd1, Ano1, Sema4g, Tmed4, Sec24c, Abtb2, Txndc12, Tcf7l2, Il1a, Pnisr, Zfp867, Ythdf3, Tbpl1, Palb2, Rassf2, B3galt5, Tspan13, Reck,
Rsph14, Derl1, Nipal4, Tnfaip1, Plcl2, Ppp3r1, Mybl1, Cdc42bpa, Zbtb43, Mb21d2, Ralgapb, Sel1l, Rad21, Rassf1, Mitf, Tmeff1, Cul3, Cdon, Chmp1b, Grb10, Scamp2, Cxcl10, C2cd5, Cntn4, Sim1,
Zdhhc7, S1pr1, Xpo7, Kank1, Fbxo33, Ttc4, Ifi44, Rabgef1, Gpsm1, Tnfrsf11b, Wnk1, Ipmk, Clvs1, Lin28a, Ly49s5, Ly86, Cttnbp2nl, Usp42, Klf6, Epc2, Lmo1, Dnajc21, Poglut3, Taf9b, Per2,
Birc6, Cluh, Phlda1, Hook1, Ptpn4, Six4, E2f7

Predicted targets, score 90 to 100 (67):
- Acsl4 (acyl-CoA synthetase long-chain family member 4)
- Cbx7 (chromobox 7)
- Ccp110 (centriolar coiled-coil protein 110)
- Crebrf (CREB3 regulatory factor)
- Cyp7a1 (cytochrome P450 family 7 subfamily A member 1)
- Dlg2 (discs large MAGUK scaffold protein 2)
- Entpd6 (ectonucleoside triphosphate diphosphohydrolase 6)
- Epha4 (Eph receptor A4)
- Esm1 (endothelial cell-specific molecule 1)
- Fign (fidgetin, microtubule severing factor)
- Gabra1 (gamma-aminobutyric acid type A receptor subunit alpha 1)
- Gata6 (GATA binding protein 6)
- Gls (glutaminase)
- Golga1 (golgin A1)
- Gskip (GSK3B interacting protein)
- Hopx (HOP homeobox)
- Htr1f (5-hydroxytryptamine receptor 1F)
- Igf2bp2 (insulin-like growth factor 2 mRNA binding protein 2)
- Lrba (LPS responsive beige-like anchor protein)
- Mageb16 (MAGE family member B16)
- Man2a1 (mannosidase, alpha, class 2A, member 1)
- Mier3 (MIER family member 3)
- Mmp14 (matrix metallopeptidase 14)
- Morc3 (MORC family CW-type zinc finger 3)
- Nexmif (neurite extension and migration factor)
- Nfat5 (nuclear factor of activated T-cells 5)
- Nln (neurolysin)
- Nova1 (NOVA alternative splicing regulator 1)
- Pabir2 (PABIR family member 2)
- Patl1 (PAT1 homolog 1, processing body mRNA decay factor)
- Pcdha4 (protocadherin alpha 4)
- Pdap1 (PDGFA associated protein 1)
- Phf20l1 (PHD finger protein 20-like 1)
- Pi4k2b (phosphatidylinositol 4-kinase type 2 beta)
- Ppfia1 (PPFI scaffold protein A1)
- Ppm1b (protein phosphatase, Mg2+/Mn2+ dependent, 1B)
- Prkcd (protein kinase C, delta)
- Prox1 (prospero homeobox 1)
- Prtg (protogenin)
- Rbbp7 (RB binding protein 7, chromatin remodeling factor)
- Rnf34 (ring finger protein 34)
- Rnmt (RNA (guanine-7-) methyltransferase)
- Scd (stearoyl-CoA desaturase)
- Sik3 (SIK family kinase 3)
- Slc7a11 (solute carrier family 7 member 11)
- Slc9a3 (solute carrier family 9 member A3)
- Slf2 (SMC5/6 complex localization factor 2)
- Slitrk1 (SLIT and NTRK-like family, member 1)
- Sp100 (SP100 nuclear body protein)
- Spire1 (spire-type actin nucleation factor 1)
- Spp1 (secreted phosphoprotein 1)
- Spry4 (sprouty RTK signaling antagonist 4)
- Srsf7 (serine and arginine rich splicing factor 7)
- Tada2b (transcriptional adaptor 2B)
- Tm6sf1 (transmembrane 6 superfamily member 1)
- Tmem165 (transmembrane protein 165)
- Tnpo1 (transportin 1)
- Trak1 (trafficking kinesin protein 1)
- Trim2 (tripartite motif-containing 2)
- Ttc39b (tetratricopeptide repeat domain 39B)
- Ube2b (ubiquitin-conjugating enzyme E2B)
- Ubl3 (ubiquitin-like 3)
- Usp33 (ubiquitin specific peptidase 33)
- Zbtb4 (zinc finger and BTB domain containing 4)
- Zfp286a (zinc finger protein 286A)
- Zfp36l2 (zinc finger protein 36, C3H type-like 2)
- Zic2 (Zic family zinc finger 2)
